# Atrioventricular block

Organism: Homo sapiens
Source: Enrichr library Jensen DISEASES
Set type: genes associated with a disease
Resource: http://diseases.jensenlab.org/

Genes (16):
- CA5B (carbonic anhydrase 5B)
- CRELD1 (CRELD disulfide isomerase 1)
- DSG4 (desmoglein 4)
- KCNE1 (potassium voltage-gated channel subfamily E regulatory subunit 1)
- LMNA (lamin A/C)
- MSTO1 (misato mitochondrial distribution and morphology regulator 1)
- NACC2 (NACC family member 2)
- NKX2-5 (NK2 homeobox 5)
- NLE1 (notchless homolog 1)
- RNF207 (ring finger protein 207)
- RO60 (Ro60, Y RNA binding protein)
- SNRNP70 (small nuclear ribonucleoprotein U1 subunit 70)
- SSB (small RNA binding exonuclease protection factor La)
- TBX5 (T-box transcription factor 5)
- TCF23 (transcription factor 23)
- TNFRSF25 (TNF receptor superfamily member 25)
